Organism: Homo sapiens
Source: MSigDB 2026.2.Hs, Reactome pathways

Members (14):
TXNDC11 SLC5A5 DUOX1 DUOX2 TPO DIO2 DUOXA1 CAV1 IYD DIO3 DUOXA2 TSHB DIO1 CGA

Set: REACTOME_THYROXINE_BIOSYNTHESIS
Thyroxine biosynthesis
Exact source: R-HSA-209968
